Organism: Mus musculus
Source: MSigDB 2026.2.Mm, Mammalian Phenotype Ontology

Members (64):
- Dvl2 (dishevelled segment polarity protein 2)
- Sik3 (SIK family kinase 3)
- Flnb (filamin, beta)
- Xrcc5 (X-ray repair complementing 5)
- Vegfa (vascular endothelial growth factor A)
- Cbs (cystathionine beta-synthase)
- Zmpste24 (zinc metallopeptidase, STE24)
- Elp1 (elongator complex protein 1)
- Csgalnact1 (chondroitin sulfate N-acetylgalactosaminyltransferase 1)
- Fgfr3 (fibroblast growth factor receptor 3)
- P3h1 (prolyl 3-hydroxylase 1)
- Gatm (glycine amidinotransferase (L-arginine:glycine amidinotransferase))
- Clcn3 (chloride channel, voltage-sensitive 3)
- Inha (inhibin alpha)
- Trps1 (transcriptional repressor GATA binding 1)
- Ky (kyphoscoliosis peptidase)
- Col1a2 (collagen, type I, alpha 2)
- Syne1 (spectrin repeat containing, nuclear envelope 1)
- Traf4 (TNF receptor associated factor 4)
- Tfap2a (transcription factor AP-2, alpha)
- Son (Son DNA binding protein)
- Foxn3 (forkhead box N3)
- Ift56 (intraflagellar transport 56)
- Slc6a8 (solute carrier family 6 (neurotransmitter transporter, creatine), member 8)
- Crtap (cartilage associated protein)
- Trex1 (three prime repair exonuclease 1)
- Phospho1 (phosphatase, orphan 1)
- Egr3 (early growth response 3)
- Dhx35 (DEAH-box helicase 35)
- Lbr (lamin B receptor)
- Magel2 (MAGE family member L2)
- Enpp1 (ectonucleotide pyrophosphatase/phosphodiesterase 1)
- Mecom (MDS1 and EVI1 complex locus)
- Acp2 (acid phosphatase 2, lysosomal)
- Hes7 (hes family bHLH transcription factor 7)
- Col12a1 (collagen, type XII, alpha 1)
- Zic3 (zinc finger protein of the cerebellum 3)
- Brd2 (bromodomain containing 2)
- Asah1 (N-acylsphingosine amidohydrolase 1)
- Tent5a (terminal nucleotidyltransferase 5A)
- Uncx (UNC homeobox)
- Col1a1 (collagen, type I, alpha 1)
- Spg7 (SPG7, paraplegin matrix AAA peptidase subunit)
- Smad3 (SMAD family member 3)
- Slc39a14 (solute carrier family 39 (zinc transporter), member 14)
- Fkbp8 (FK506 binding protein 8)
- Lasp1 (LIM and SH3 protein 1)
- Lama2 (laminin, alpha 2)
- Casr (calcium-sensing receptor)
- Kat14 (lysine acetyltransferase 14)
- Nfix (nuclear factor I/X)
- Runx3 (runt related transcription factor 3)
- Acta1 (actin alpha 1, skeletal muscle)
- Mgat2 (mannoside acetylglucosaminyltransferase 2)
- Chtop (chromatin target of PRMT1)
- Ssr2 (signal sequence receptor, beta)
- Kl (klotho)
- Lmna (lamin A)
- Map3k4 (mitogen-activated protein kinase kinase kinase 4)
- Crebbp (CREB binding protein)
- Cir1
- Itpk1 (inositol 1,3,4-triphosphate 5/6 kinase)
- Pax1 (paired box 1)
- Grm1 (glutamate receptor, metabotropic 1)

Gene list: MP_SCOLIOSIS
lateral and rotational curvature of the spine
Exact source: MP:0000161
